layer 3 of PrS
Mus musculus (genes given as human orthologs), Harmonizome dataset Allen Brain Atlas Adult Mouse Brain Tissue Gene Expression Profiles

Set type: tissue
Association: gene-tissue associations by differential expression of gene across tissues
Measurement: gene expression by in situ hybridization

High expression (473):
MSR1, LLPH, CDH20, CC2D1B, SETD4, TRIB2, SLAMF1, PIN4, ORC1, MGAM, CYP2F1, NR3C2, TRMT9B, CDS1, LIPM, IFT43, LOXL4, XRCC2, TMEM200A, DSG2, RXFP1, SPIB, OSMR, CAPN13, TRPA1,
ZNF260, LYG1, TWF2, KCND1, ZFP82, GZF1, REM1, MYBL1, PKHD1L1, CHP2, TRIM65, XRCC3, ANTXR1, LCT, NRP1, SYCE2, RNF212, STON1, SIMC1, MRM2, ZBTB33, CTSW, AIRIM, TEKT5, MIPOL1,
ICA1, NDST3, RAG1, RUMY1, EIF4A2, PLA2G3, LIPK, POU4F2, SHISA5, SYT1, DHRS1, EI24, ITGA5, BPIFA2, ATF7, CEL, EPHA6, HNRNPK, TRIAP1, TNFSF15, DSC3, PABPC5, OR11L1, TMEFF1, ZBTB16,
GPR161, FGD5, PGM2, CCIN, TCF4, FGF21, TMEM221, DOK5, NEUROD6, PRRT4, CDC25C, ZC4H2, C2CD4C, MRGPRX1, SLCO1A2, AP4E1, SHOC1, NCALD, ATP7A, NEMP2, SPARCL1, IL38, RIC1, SCAF11, LIPN,
CEMIP, ATP10B, FAM162B, ALOX12B, FOSL2, FGF17, ABCA12, RHPN2, EFCC1, MRPL1, RBBP4, LCN2, TMEM236, DKK1, SATB1, KIAA1217, LMO4, MTERF2, SALL1, MYO3A, POP4, NDST4, VSIG2, SNX25, GPR82,
POLQ, GKN2, RAD21, BMPER, BHLHE40, NNMT, SINHCAF, C9orf43, NET1, RGN, INAVA, ANGPTL1, PTPRE, PIRT, ECHDC2, SOBP, PDE4A, MSRB2, PTGES3L, KRT36, TRIM59, C21orf91, PFKP, CPLX3, GRIN1,
IL9R, GPR33, CHL1, ERN2, STARD5, DLX3, TOX, DLX4, MOCS3, PRADC1, USP51, PTPRU, MAD2L1, ARL13A, PAPLN, SLC25A46, PLXNA3, PPIF, TMEM44, CHRNA5, ADAMTS6, ZFP28, STAC2, PUS7L, PDLIM5,
TLE1, C1QB, HS6ST3, CORO6, ICAM1, LDB2, DBNDD2, APCS, PARVG, MAGEB5, CD34, E2F8, CCDC122, IL1R1, DTWD1, COMMD2, PCDHA10, ELFN1, PGM5, RAB3A, GALE, PDE3B, TSLIG3A, H1-6, DKK3,
BPIFB2, L3HYPDH, ARHGAP28, NSL1, KANSL1L, RSPO2, GRP, WNT5B, BZW2, DERL2, B4GALT3, ADNP, NGF, SPINT1, LNX1, LSM11, SFRP5, ZNF558, AP1S3, ZSCAN10, TRMT44, MCM6, STAT4, CLRN1, PRSS12,
BARX1, GMNC, SBF1, EIF2AK4, PGGHG, POLE4, C19orf18, DDIT4L, AAMDC, RPL22, SIX5, SULF2, FYB2, SLC14A2, C6orf163, P2RX7, SPTBN4, IL13RA2, TOP2B, PPP1R18, HCAR1, ALG14, OR5AR1, MAN2A1, UBE2W,
SLC2A2, AFAP1, MAGEH1, BRD9, GPR176, TLE3, RNF4, H2BC7, MS4A3, CDC25B, SMYD5, PPP2R1B, PGM3, LRRC8E, LRP4, BATF3, TUBE1, NEU3, SLC11A1, IL40, EDN1, FEN1, RBM18, RP9, CHCHD5,
CUZD1, IL7R, ST6GALNAC3, UNC5C, CDK14, MLLT10, ITGB7, KRT8, ARG2, TASOR, PDLIM1, TLE4, MAPK10, IPMK, TNRC6B, NABP1, ATP1B1, HCN1, LRRC39, TRDMT1, GABRA2, LXN, BANF2, EIF3E, MYL2,
SP110, RNF43, HSD17B6, CIBAR1, FBXL5, UBXN2B, MFSD2B, REG3A, USP36, RGS12, CCL4, SLC25A45, NDUFAF8, EIF4E, IKZF5, SERPINI1, ST3GAL1, NEDD9, ENAM, RXRG, TNFAIP2, LCN9, TMEM95, KLB, MARCHF3,
METTL6, PCSK5, SEC11A, SLC26A9, CYB561, IFI44L, CHMP2B, NPAT, ZNF846, ZMAT4, LY6G6D, NT5C2, DLG1, HOXD13, DCAF6, KHDRBS3, CD300LF, DGKG, ACSM2A, AKAP14, STC2, ALDH1B1, ADGRF4, MYLIP, PLPP6,
TST, GPD2, RAPGEF3, GDF7, MRPS9, SNTB1, MIS18BP1, KCNG3, TEDDM1, RASSF1, ZKSCAN2, ZNF496, GPS2, CTDSPL2, GLIS3, RNF141, SLC39A11, TRPC4, RLN3, ERBIN, WDR62, IGFBP4, ETV1, LY6G5C, OR9A2,
TMOD4, ELF1, CREB5, POU5F2, SLC8A1, ANKRD53, NR3C1, KIAA0825, NMI, SLC30A8, OR4D5, CDH1, OR10S1, OSBPL11, CDH7, ARAP2, PCDHA9, COX20, ENTREP2, NPM3, MYADM, CEACAM20, CDH8, SLC31A2, DAPL1,
EPHA5, CEP57L1, NCK1, MRRF, TSLP, RRAS2, KCNMB2, RAI14, TMPRSS11F, HIGD1C, BCL6, ARHGAP17, GUCA2A, DIRAS2, ABHD15, GMEB1, KCTD19, RAPGEF5, AMHR2, ACOT13, CSRNP3, SEMA4C, CASZ1, SUPT5H, ABRA,
KRT34, RELL1, PLPPR4, HDAC2, ATP12A, C1S, FIZ1, CDH9, NFIX, PTCHD3, CLDN4, FZD7, ZMIZ2, PITX3, SLC24A1, PRSS38, PKNOX2, CD6, MED9, FOXO3, OR2V2, LGALS4, TMEM160, MLIP, IER5,
CCL20, WDR36, R3HDM2, SASH1, TTLL6, UBL7, RARG, S100G, RSF1, RSAD2, MYADML2, CDCA5, CLSTN2, DBR1, RHOH, OR56A4, ID3, CDH16, DLAT, SCYL3, ITIH4, CXCL2, ASIC2

Low expression (472):
ANKRD2, ZBTB7C, BIRC5, C10orf88, OLIG3, PRSS46P, NCF4, HMGCLL1, INSL5, POU2AF3, RPP30, GKAP1, SLC35D2, GJA8, RAB37, SRMS, DDX3Y, KRT18, CLCC1, RPP21, ACVR2B, TAS2R60, KATNBL1, MMP7, SPN,
ZC2HC1C, HPCAL1, PLK3, CDR2, AURKB, AGPS, DACH2, ACTL6A, BCL2, SFRP2, HBP1, AKR1D1, HACD1, HACD4, ACACB, ANKRD6, C16orf54, CD5L, SUCNR1, TICRR, LGR5, GUCD1, DDX11, MPZL3, ADAMTS18,
PIK3C2A, LRCH1, MRPS25, TAS2R16, LMCD1, CNTLN, CRPPA, LRRC27, UPK3B, GPR156, VAV1, NUCB1, CD19, ZNF618, RPS6KA6, NUTF2, RAB39A, ITGB1BP1, TAS2R38, PEG10, MCM4, MORC4, CETN3, NAA80, C8G,
HOXB6, AVPR2, ELF2, C2orf68, CDKAL1, GRHL2, FMNL3, MBIP, ASF1B, SLC1A6, ADAMTS19, FANCM, PDE6B, ABCC6, SLC25A25, CDC42BPG, CABP2, ZFAND2A, SYNC, HAUS4, MSLN, MMP15, MESD, HTATIP2, RASSF2,
PRKAB1, ZNF526, TBX15, BRICD5, UFSP1, PPP2R2B, SH2B2, MED19, ZNF217, ZNF266, LAT2, RASSF6, MTNAP1, CYB561D2, RCC2, TGFBR2, ATG9B, EIF3F, CCL1, POLR2B, NAF1, BLTP2, SPATA18, TCF21, C1orf115,
HAPSTR1, CST8, TMEM171, TIMM23, CDK20, COL2A1, EMG1, RAG2, CFAP54, LOC101929469, HCN3, RSU1, ALS2, ESRP1, ARRDC2, PHOX2A, CCDC54, CBLN4, CCDC182, LMX1B, SLC22A3, EPO, WDR54, ORAI1, WEE2,
PDE8A, ACTR5, SEMA3D, TRIM39, BDKRB2, EIF2B3, ATP11A, GIMAP4, DCAF10, YTHDC1, AKR1B10, GPR180, LSM3, CHODL, STAT2, SDCBP2, STX2, APOL6, CARD9, PATL1, CXCL3, TMCC2, DNAJC1, SLC67A2, TRPM1,
SCTR, CCNDBP1, CDC20, SPDYA, EAF2, MIA2, PGPEP1L, NSUN6, FAM227B, SLC4A1, PHOSPHO2, SGCA, FAAP20, ANO2, FGGY, ZNF598, EHHADH, EXPH5, COL9A1, BMPR1B, PLA2G10, AGRN, C5orf46, SLC20A2, ZMPSTE24,
DMRT3, LGALS9B, TMEM260, DERA, PRRC2C, ACAP1, CYP2U1, PAFAH1B3, DMRTA1, CTDP1, TBX2, TYW3, METTL24, PODNL1, CAPN5, ARL10, NAT10, ANXA13, FUT4, HSD17B2, RTL3, SUSD2, BRAT1, ATXN7L2, GPR157,
TBC1D10C, ALOX5, TONSL, UTS2R, SLC61A1, BMX, RANBP17, ZNF521, ARMC3, CMC2, BBOX1, ANXA4, SLC5A6, ZNF627, TMPRSS5, SPRYD4, RIOK1, FFAR4, ZNF3, DCK, TMEM266, INO80D, MAPKAP1, ALPG, PCBD2,
TAS2R46, SULT1C3, MTARC1, TMED6, STRC, ANKS6, DRAM2, LSG1, CTSK, PLG, UPK1B, KPNA7, MRGPRX3, CRTAP, TFPI, TEX261, FAM170B, PMEPA1, ELF3, TIGD4, LGALS3, ISL2, FADS3, NMB, ALKBH1,
TMTC3, SMPD2, SLC6A19, MUSK, SUPT3H, KNSTRN, POLDIP3, CHST7, ACKR1, QTGAL, SAXO4, ZBTB49, CFAP69, MNX1, DUSP28, KCNG2, RADIL, ASCC2, MRPL19, SYCE3, XIRP2, FCF1, NOC3L, AKR1B1, KDM5D,
MICAL3, PTBP2, STEAP3, P2RY13, GALK2, ERI2, COA4, GNB3, MCM9, DERL3, GTF2IRD1, SPATC1L, OXLD1, METRN, MOSPD1, ELAC2, PITPNM3, CFAP58, MYH10, FBLN7, GNMT, SIRT4, F5, F13B, CABCOCO1,
CPN1, KCP, EVX1, TAFA5, FAM78B, ZNF462, NHS, FAM216B, SPTSSB, SOS1, MAP3K19, GPC5, TFEC, SELL, PLPP4, GREM1, RNF222, TNN, SARDH, IQCJ, UBLCP1, LIN9, POLK, NSUN4, HMGA1,
KERA, COLEC10, SIM2, PGRMC2, LHFPL3, MROH6, TTC34, DNAJC25, CYB5D1, COXFA4L2, ALKBH3, BRI3, TRPM5, CCNE2, AQP1, SKIC3, CYP2C18, TCAIM, DENND2C, AGFG2, KRT26, ATOX1, MTHFD1L, ATAD2B, WWP2,
ZBTB24, PDP2, ITGAM, CASP2, MAPK8IP1, ABCA7, RRAD, CASP8, PDK4, POLD4, TMEM212, EIF3D, COPS3, C20orf141, MORC2, FAT1, NEGR1, NDUFB4, TEKTL1, HEXIM2, CDKL1, CCL11, ZBTB25, GOLGA5, PTRH2,
HMGCS2, HPSE2, RPAP1, EFHC2, MAN1B1, ZDHHC22, CDK2AP2, XPC, HEBP2, HSPB2, PSMB6, SULT6B1, SHISAL2B, FCN1, LAP3, TLX2, SUCO, ZFP69, BICRA, COTL1, TP53I13, MICALL2, BBS1, CRYZ, ANGPTL2,
SLC17A2, MYCBPAP, UBE2O, PCNP, CDH26, TJP3, HOXB13, TUBGCP6, GNL3L, GPR107, ZNF787, AMER1, STYXL1, PCDHAC1, HTR7, TAL2, RNASE6, NOP9, MMP11, C1orf198, C2orf42, TBXAS1, BATF, TCF15, ASB5,
ZFP2, FADS2, TRMT1L, UFD1, SNAPC2, RASA2, MYCBP, RALB, GTF3C5, SMG1, ASPN, LBX1, CD274, OR13C8, ETFDH, DDX60, NUBP2, VSIG8, BCL2L12, AWAT1, HAT1, EIF6
